regulation of thalamus size
Macaca mulatta, Gene Ontology annotations

Any process that modulates the size of the thalamus. The thalamus is a part of the diencephalon that is composed of the dorsal thalamus and the ventral thalamus.

Identifier: GO:0090067
Parent terms: is a regulation of anatomical structure size
Aspect: biological process
Evidence codes: IEA electronic annotation; ISS sequence or structural similarity

Genes annotated directly (1):
- SLC6A4 (solute carrier family 6 member 4): involved in, IEA; ISS
